Gene set: positive regulation of rho protein signal transduction
Species: Homo sapiens
Database: Harmonizome dataset GO Biological Process Annotations
Description: Any process that activates or increases the frequency, rate or extent of Rho protein signal transduction. (Gene Ontology, GO_0035025)
Link: http://amigo.geneontology.org/amigo/term/GO:0035025
Set type: biological process
Association: gene-biological process associations from curated gene annotations
Measurement: association by literature curation

Genes (11):
ABRA, ADGRG1, APOA1, ARRB1, COL3A1, F2R, F2RL1, GPR55, LPAR1, LPAR2, RAC1
